# Adenofibroma

Organism: Homo sapiens
Source: Harmonizome dataset DisGeNET Gene-Disease Associations
Set type: disease
Association: gene-disease associations curated from genetic association studies
Measurement: genetic association by data aggregation from genome-wide association and other genetic association studies

A cell type benign neoplasm that is composed_of glandular and fibrous tissues, with a relatively large proportion of glands. (Human Disease Ontology, DOID_2683)

Genes (7):
- CALB2 (calbindin 2)
- ESR1 (estrogen receptor 1)
- NAB2 (NGFI-A binding protein 2)
- NKX2-1 (NK2 homeobox 1)
- STAT6 (signal transducer and activator of transcription 6)
- TNF (tumor necrosis factor)
- TP53 (tumor protein p53)

Link: https://www.disgenet.org/browser/0/1/0/C0001422
